# Papilledema

Organism: Homo sapiens
Source: Harmonizome dataset CTD Gene-Disease Associations
Set type: disease
Association: gene-disease associations by manual literature curation
Measurement: association by literature curation

Genes (213):
CASP3, TNF, IL6, ABCB1, CAT, IL1B, CYP3A4, GSTP1, IFNG, BAX, CXCL8, TAGLN, RELA, FAS, KRT8, BCL2, IL2, CDKN1A, IL4, MMP2, CCL2, PLG, ALDH1A1, MMP13, MYC,
LCN2, PRL, NR1I3, TP53, MPO, F2, CYP2C9, MMP9, AGT, PLTP, HSPD1, CASP8, FDFT1, EGFR, CASP7, NDRG2, GJA1, CLU, THBS1, NR3C1, VEGFA, CCNG1, VCAM1, SOD2, BCL2L1,
COL3A1, APP, NR1I2, MMP3, CYP26A1, ATP1A1, ALB, UGT1A1, DDIT3, FOS, FADS2, NCOA1, NQO1, FMO1, ALAS1, SPP1, CTSL, SERPINA3, CYP1B1, JUN, IGFBP5, GADD45A, S100A9, CCND1, HTRA1,
ABCC3, APOE, HBEGF, PARP1, COL1A1, MCL1, HMOX1, ATF5, EPO, IL10, ARNT, DNASE1, ICAM1, MAP2K2, CFLAR, TNFSF10, SLC27A2, PER1, CYP3A5, RGS4, CYP2B6, VDR, PTGDS, CCL3, LIPC,
NUPR1, RXRG, ABCB11, FN1, ATF3, MAPK14, FOSL2, UGT1A6, C3, SOCS2, TGFB1, TF, CD44, GJB1, NOS3, JAK1, GPX1, ABCC1, CXCL12, POMC, PTGS2, DDC, GSR, IGFBP2, CTNNB1,
CKB, IGFBP3, PECR, APOA4, FOXO1, ABCA1, NOX4, HPN, MSMO1, ACADM, PCDH7, CDKN1B, F2R, CCN2, ISYNA1, FKBP5, IRF9, ADORA3, PLAT, IL5, ABCB4, G6PD, RAB31, CYP2C19, CYP2C8,
SULT2A1, ABCC2, LOX, AKT1, CLCN4, CES2, TOB1, NR2F1, CYCS, CYP2E1, CYP1A1, GUCY1B1, DEPP1, PDGFB, WIPI1, ITGB5, BNIP3, ODC1, TEX261, S100A8, GEM, LCK, SLC39A8, BBC3, GTPBP1,
ZFP36L1, POR, TGFA, TFPI, RUNX1, ARHGAP45, MUC1, BCL2L11, COL6A3, LYN, BID, AIF1L, SLCO4C1, GSTA2, AR, ALCAM, LPIN1, PPARA, EDNRB, BRCA1, DUSP4, CYP2D6, EPHX1, ME1, ALOX5AP,
PCK1, F3, DBI, ERBB2, NKX2-1, HDC, BTG2, HMGCS1, SDC4, ATF4, ANXA4, UGCG, PFKFB3

Link: http://ctdbase.org/detail.go?type=disease&acc=MESH:D010211
